Organism: Homo sapiens
Source: Harmonizome dataset DisGeNET Gene-Disease Associations
Set type: disease
Association: gene-disease associations curated from genetic association studies
Measurement: genetic association by data aggregation from genome-wide association and other genetic association studies

Genes (202):
ERCC2, UGT2B17, PRKCQ, BDNF, GPRC5A, BCR, TOLLIP, PRNP, TNF, IL1A, CRIPTO, FOXA1, CYP1B1, MKI67, GSTP1, SMAD4, VCP, AMACR, COPB2, OSMR, IL2, NOS2, GNAS, COL11A2, ABCA7,
CHGA, ZNF654, CD28, AKT3, CSF2, LAMC2, GABPA, CD63, BCL2, ERBB2, EPHX1, CCL20, NDRG2, DPT, PIM2, MUSK, BRAF, TNFRSF1B, ERG, ETV1, CTLA4, ODC1, AKR1C2, SERPINA3, CD40,
ARG2, IL22, SRD5A1, FAS, TNFRSF25, YAP1, IL18R1, FOLH1, IL10, STEAP1, CNR1, GSTK1, ERN1, SHARPIN, DNM2, CDH1, KDM6A, PDCD4, CDH15, MTR, ARHGEF7, AR, MAPK3, INPP5D, FLVCR1,
PKM, POU5F1, ZBED1, CRIPTO3, KMT2D, MPC2, MYCN, ANKRD36B, RGS16, PTGS2, HSD3B1, BIN1, GSTT1, TLR6, A2M, IL1B, RARRES1, KIAA1549, PICALM, EGFR, ARNT, IL6, UGT2B28, TP53, VDR,
SLC35A2, GSTM1, APOE, SLCO6A1, KLF4, UHRF1, IRS1, APOA1, IRAK4, PIN1, HOXD10, IL7, CD81, IGF2BP2, IDO1, RAPSN, CASP3, IRF3, SOD2, DLC1, TGM4, KNG1, HPGDS, PROS1, TSPO,
KLF6, XPNPEP2, PTEN, CD274, HMGB1, TOMM40, TGFB1, CACNA2D2, PARP1, PICK1, TGFA, HMOX1, TMEM45B, S100A7, CDH3, MIB1, ICAM1, KLK3, AURKA, ENO2, MED15, IL21, DICER1, IL18, PTPN1,
MAGEA3, GHR, EGF, NFE2L2, AMELX, NR6A1, TFF1, RET, BRCA2, COPB1, DNMT3B, SPP1, SPINK1, SOX2, CCND1, TLN1, TRAM1, ISYNA1, MAPK8, GRN, NPEPPS, ASCC1, CCL2, EBI3, NOS3,
ACP3, PSAT1, DNMT1, MMP9, SPOP, NDRG1, PLAG1, TLR2, FLAD1, HOXC6, HOXB13, CERS2, CCR6, NAT1, NME8, GH1, TMPRSS2, CRISP3, IL31RA, NFKB1, PHB1, IL15, VEGFA, TNFRSF1A, STAT3,
MPC1, SIT1

Gene list: Familial Lichen Amyloidosis
Link: https://www.disgenet.org/browser/0/1/0/C0268398
